# PRDM5 (PR/SET domain 5)

Organism: Homo sapiens
Source: ChEA3, GTEx co-expression library
Content: the 300 genes whose expression follows the factor's most closely across GTEx samples

Co-expressed genes (300):
TSHZ3 TTC28 SENP6 ADAMTS9-AS2 UBE2Q2P1 SLC37A3 NR2F2-AS1 FKBP7 NPHP3 RAB34 ZNF559 EVC GATAD1 GLT8D2 BTBD19 ISLR SIX5 POGLUT3 TIMP2 LTBP3 FTX ZNF665 GASK1B-AS1 SENP7 KCNQ1OT1
CREB3L2 SLC12A4 ARPC5L EFEMP2 CHST14 BNC2 DUBR GULP1 SLC66A3 POFUT2 ARMCX4 PABPC5 MARVELD1 UGGT2 NFATC4 NR2F2 ZNF512 MIR100HG ZNF333 FGFR1 SLC25A21-AS1 THBS3 DTWD1 TTC14 ERCC6L2
SEC31A GLG1 VPS13B RYK PPIL4 LEPROT RBMS3 RBMS1 HGSNAT GLI2 GOLGA8R SYDE1 DVL3 LAMB2 FBXL7 IFT52 ECE1 RBM43 SGCE VPS54 STK3 TMEM35B FBXO45 GTF2IRD2 KIF7
ZNF496 MIPOL1 ZKSCAN8 CNTLN EVC2 B3GNT9 AGPAT3 LINC01359 SMC5 SEC63 MICA ZNF618 TMEM200B GTF2IRD2B KANK2 SYTL4 PCDHB12 DENND6A GLIS2 SAMD10 SPART-AS1 CCDC8 KLF3-AS1 PKD2 MXRA8
TRPC1 GOLGA6L4 PDGFC MAGED2 MTR TOR1AIP1 ZNF280D KANSL1L PHC3 HECTD2 FHIP2A CRTC3 ZNF300 FNDC3B TMEM248 IGF1R N4BP2L2 HSPG2 MAN2B2 CAVIN1 CEP120 TBC1D2B BNC2-AS1 TCF7L1 DBI
DM1-AS PCDHB7 PELI2 B3GNT4 CTF1 PCDHB5 LENG8-AS1 FPGT ESYT2 ARMCX1 RSU1 DORIP1 TRDMT1 VGLL4 MRGPRF-AS1 GXYLT2 TECR ZNF449 SCARF2 NEK9 ATP8B2 OTUB1 COL16A1 POLI EMILIN1
GFOD3P CRTAP INVS ZKSCAN7 STXBP4 PCOLCE-AS1 IPO8 PIBF1 WDR35 BRI3BP LATS2 CPQ CKMT1A RHBDF1 FARSA TULP4 VIM ZBED5 COL6A2 PPIP5K2 RBPMS LTBP4 GK5 ABI3BP CTBP2
ATP6V1F ZRANB2 PAK6 PCDHB15 PLSCR4 COL6A1 IFT81 C6orf89 CC2D2A TMEM63B ROCK1 ABHD6 SLC39A13 DZIP1L MAPK6 GINM1 EOLA2-DT MAP3K9 PCMTD1 CALHM2 DNAJC10 INPPL1 CNPY4 BMPR1A ZNF136
CIAO3 ILK SCMH1 FAM114A1 TMEM39A PITHD1 PTAR1 IGFBP5 TNRC18 WWTR1 MINDY4 FIGN TTLL3 HEMK2 LZTS2 ZNF397 LOXL1-AS1 CCDC102A DNAJC13 RASGRP1 SMARCE1 PARD3B TGFB1I1 ARNT WSB1
GPX7 ZNF660 TLN1 CPED1 SPTBN2 MED22 LETR1 DIO3OS LINC01376 KIFC2 C6orf136 SMAD4 GPHN BNIP2 AASS LAPTM4A EEF1AKMT3 PDGFRB LRP6 ZNF514 ACOT9 SELENOI TRIOBP PEAR1 ZNF148
BICC1 FERMT2 ZNF503 ZBTB8A PODN C2CD2L COL5A1 STIMATE ANTXR1 MAP7D3 HRAS TCEAL9 MAML1 LRRC17 HDAC7 NDFIP2 EXT2 MYADM RRAS GSTM2 ARHGEF40 ARL13B SLC25A36 PPFIA3 ZNF641
PARVA CELSR2 FOXL2NB TMEM98 MLST8 FNDC3A EOLA1-DT DDX50 TOLLIP ERAL1 TWSG1 PCDHB9 SUPT3H CTSO PDE5A CENPC RAP2C-AS1 CLIC4 OLFML1 PPP2CA NHS CLN5 ZMYM1 PCDHGA2 STARD13
